Organism: Xenopus laevis
Source: Gene Ontology annotations
Aspect: biological process
Evidence codes: IEA electronic annotation

Genes annotated directly (3):
- sars1.L: acts upstream of or within, IEA
- sars1.S: acts upstream of or within, IEA
- sars2.L: acts upstream of or within, IEA

GO term: seryl-tRNA aminoacylation
The process of coupling serine to seryl-tRNA, catalyzed by seryl-tRNA synthetase. The seryl-tRNA synthetase is a class-II synthetase. The activated amino acid is transferred to the 3'-OH group of a serine-accetping tRNA.
Identifier: GO:0006434
Parent terms: is a tRNA aminoacylation for protein translation
